Organism: Homo sapiens
Source: DisGeNET, curated associations
Class: Sign or Symptom

Associated genes (5):
- CSF3 (colony stimulating factor 3): score 0.30; CTD; 1 papers
- GNRH1 (gonadotropin releasing hormone 1): score 0.30; CTD; 1 papers
- IFNA2 (interferon alpha 2): score 0.30; CTD; 1 papers
- IL6 (interleukin 6): score 0.30; CTD; 1 papers
- OXT (oxytocin/neurophysin I prepropeptide): score 0.30; CTD; 1 papers

Disease: Orthostatic Headache
UMLS: C0751186
